PTGES2 (Homo sapiens): relations recorded in curated interaction databases

PTGES2 interacts with ABCF2 (IntAct/BioGRID) [PMID 28514442, 33961781]; ADRB2 (IntAct/BioGRID) [PMID 28298427]; AGPS (BioGRID) [PMID 31536960]; APOE (BioGRID) [PMID 31536960]; ATP5F1B (BioGRID) [PMID 31536960]; ATP6V0D1 (IntAct/BioGRID) [PMID 28514442, 33961781]; ATP6V1B2 (BioGRID) [PMID 31536960]; ATRN (BioGRID) [PMID 33961781]; BCAR1 (BioGRID) [PMID 33001583]; BTF3L4 (BioGRID) [PMID 33961781]; C15orf48 (BioGRID) [PMID 27499296]; CEBPB (HPRD) [PMID 15879117]; CFAP141 (IntAct/BioGRID) [PMID 25416956]; CHMP1A (BioGRID) [PMID 33961781]; COQ9 (BioGRID) [PMID 27499296]; COX7A2L (BioGRID) [PMID 33961781]; CPNE9 (BioGRID) [PMID 33961781]; CYB5R3 (BioGRID) [PMID 31536960]; CYC1 (BioGRID) [PMID 33961781]; DLK1 (IntAct/BioGRID) [PMID 26186194, 28514442]; E2F4 (BioGRID) [PMID 35253629]; EID3 (IntAct/BioGRID) [PMID 26186194, 28514442]; EMC1 (BioGRID) [PMID 27342126]; ESR2 (BioGRID) [PMID 29509190]; ESRRA (BioGRID) [PMID 33961781].
PTGES2 interacts with EXOSC10 (BIND/IntAct/BioGRID/HPRD) [PMID 15231747]; FUZ (IntAct/BioGRID) [PMID 28514442]; FZR1 (BioGRID) [PMID 33306668]; GNG5 (BioGRID) [PMID 31536960]; H2AP (BioGRID) [PMID 33961781]; H2AX (IntAct/BioGRID) [PMID 20000738]; HADHA (BioGRID) [PMID 31536960]; HADHB (BioGRID) [PMID 31536960]; HCCS (BioGRID) [PMID 33961781]; HEATR6 (BioGRID) [PMID 33961781]; HSCB (IntAct/BioGRID) [PMID 28380382]; HSPA13 (IntAct) [PMID 35914814]; HTT (IntAct/BioGRID) [PMID 23275563]; INS (BioGRID) [PMID 33961781]; LMNA (BioGRID) [PMID 32344865]; LRP1 (IntAct/BioGRID) [PMID 28514442]; LRRC59 (BioGRID) [PMID 31536960]; MAD2L2 (BioGRID) [PMID 30022168]; MAGEA8 (BioGRID) [PMID 33961781]; METTL18 (BioGRID) [PMID 33961781]; MGRN1 (BioGRID) [PMID 33961781]; MLC1 (BioGRID) [PMID 33961781]; MT-CYB (BioGRID) [PMID 33961781]; MYC (IntAct/BioGRID) [PMID 17314511]; NDUFA4 (BioGRID) [PMID 27499296].
PTGES2 interacts with NDUFA8 (BioGRID) [PMID 31536960]; NF1 (BioGRID) [PMID 33961781]; NRP1 (BioGRID) [PMID 34709727]; NUP35 (BioGRID) [PMID 32344865]; OPLAH (BioGRID) [PMID 33961781]; PBXIP1 (BioGRID) [PMID 33961781]; PDCD10 (BioGRID) [PMID 33961781]; PDHA1 (BioGRID) [PMID 31536960]; POR (BioGRID) [PMID 31536960]; PTGFR (HPRD) [PMID 8300593]; PUS7 (BioGRID) [PMID 33961781]; RANBP6 (IntAct/BioGRID) [PMID 28514442]; SBDS (BioGRID) [PMID 33961781]; SCGB2A2 (IntAct/BioGRID) [PMID 28514442]; SFXN1 (BioGRID) [PMID 34079125]; SHISA2 (IntAct/BioGRID) [PMID 26186194, 28514442, 33961781]; SHISA3 (BioGRID) [PMID 33961781]; SLC25A12 (BioGRID) [PMID 32877691]; SMAD4 (BioGRID) [PMID 31932471]; STK24 (BioGRID) [PMID 33961781]; SUMF1 (BioGRID) [PMID 33961781]; SYT6 (BioGRID) [PMID 33961781]; TMEM267 (IntAct/BioGRID) [PMID 28514442]; TPT1 (BioGRID) [PMID 28846114]; TRIM67 (BioGRID) [PMID 36215168].
PTGES2 interacts with UQCR10 (BioGRID) [PMID 33961781]; UQCR11 (BioGRID) [PMID 22939629]; UQCRB (BioGRID) [PMID 33961781]; UQCRC1 (BioGRID) [PMID 31536960, 33961781]; UQCRC2 (BioGRID) [PMID 31536960, 33961781]; UQCRFS1 (BioGRID) [PMID 33961781]; UQCRQ (IntAct/BioGRID) [PMID 28514442, 33961781]; USP1 (BioGRID) [PMID 33961781]; VIRMA (BioGRID) [PMID 29507755]; WDR48 (BioGRID) [PMID 33961781]; ZRANB1 (BioGRID) [PMID 35944360].